# protein-lysine 6-oxidase activity (GO:0004720)

Organism: Mus musculus
Source: miEAA, GO Annotations indirect mature

microRNAs (35):
mmu-miR-124-3p, mmu-miR-1298-5p, mmu-miR-1947-5p, mmu-miR-1b-5p, mmu-miR-297b-3p, mmu-miR-3066-5p, mmu-miR-3071-5p, mmu-miR-3097-3p, mmu-miR-329-3p, mmu-miR-3473d, mmu-miR-362-3p, mmu-miR-362-5p, mmu-miR-434-3p, mmu-miR-453, mmu-miR-466a-3p, mmu-miR-466b-3p, mmu-miR-466c-3p, mmu-miR-466d-3p, mmu-miR-466e-3p, mmu-miR-466f-3p, mmu-miR-466g, mmu-miR-466i-3p, mmu-miR-466m-3p, mmu-miR-466n-3p, mmu-miR-466o-3p,
mmu-miR-466p-3p, mmu-miR-467f, mmu-miR-467g, mmu-miR-501-5p, mmu-miR-5119, mmu-miR-669f-3p, mmu-miR-669m-3p, mmu-miR-674-5p, mmu-miR-712-5p, mmu-miR-717
